Organism: Homo sapiens
Source: Harmonizome dataset GO Cellular Component Annotations 2015
Set type: cellular component

Genes (44):
ARFGEF1, CD2BP2, DDX23, DDX39B, GEMIN4, LSM10, LSM11, LSM4, LSM6, LSM8, LUC7L, LUC7L2, LUC7L3, PHF5A, PPIH, PRPF3, PRPF31, PRPF4, PRPF6, PRPF8, SART1, SART3, SF3A1, SF3A2, SF3B3,
SLU7, SNRNP200, SNRNP40, SNRNP70, SNRPA, SNRPA1, SNRPB, SNRPB2, SNRPC, SNRPD1, SNRPD2, SNRPD3, SNRPE, SNRPF, SNRPG, SNRPN, TGS1, TXNL4A, TXNL4B

Gene set: small nuclear ribonucleoprotein complex
A complex composed of RNA of the small nuclear RNA (snRNA) class and protein, found in the nucleus of a eukaryotic cell. These are typically named after the snRNA(s) they contain, e.g. U1 snRNP or U4/U6 snRNP. Many, but not all, of these complexes are involved in splicing of nuclear mRNAs. (Gene Ontology, GO_0030532)
Link: http://amigo.geneontology.org/amigo/term/GO:0030532
